Organism: Homo sapiens
Source: miEAA, GO Annotations indirect mature

microRNAs (1):
hsa-miR-335-5p

microRNA set: interleukin-27 receptor binding (GO:0045523)
